# gastrin-induced gastric acid secretion

Organism: Macaca mulatta
Source: Gene Ontology annotations
Aspect: biological process
Evidence codes: IEA electronic annotation

The regulated release of gastric acid induced by the interaction of gastrin with its receptor.

Genes annotated directly (1):
- KCNQ1 (potassium voltage-gated channel subfamily Q member 1): involved in, IEA

Identifier: GO:0001698
Parent terms: is a gastric acid secretion
